Gene list: osm
Species: Homo sapiens
Database: Harmonizome dataset GeneRIF Biological Term Annotations
Description: oncostatin M. Oncostatin M is a member of a cytokine family that includes leukemia-inhibitory factor, granulocyte colony-stimulating factor, and interleukin 6. This gene encodes a growth regulator which inhibits the proliferation of a number of tumor cell lines. It regulates cytokine production, including IL-6, G-CSF and GM-CSF from endothelial cells. [provided by RefSeq, Jul 2008] (NCBI Entrez Gene Database, 5008)
Set type: biological term
Association: gene-biological term associations from literature-supported statements describing functions of genes
Measurement: association by literature curation

Genes (26):
UGT1A1, IL1B, NR1I3, VEGFA, STAT3, CXCL8, OSMR, IL6, STAT5B, SAFB, KIT, MMP2, TP53, SERPINE1, OSM, MMP9, IL6ST, CCN2, LIFR, JAK2, XDH, GOLM1, PLAU, LIF, SMOC1,
NAMPT
